LHX5 (LIM homeobox 5)
Homo sapiens, ChEA3 tissue library, prostate

Content: genes co-expressed with the factor in samples of this tissue

Co-expressed genes (300):
RP11-259P6.3, MTCO1P42, RP5-961K14.1, NPBWR1, AL133244.1, CNN2P4, SLC6A2, WNT3A, RP11-775L16.1, C2CD4C, H3C8, CTD-3020H12.3, ZNF488, NKX1-2, MAFA, RP11-436J20.1, EBI3, NGB, KHDC1L, WNT10A, H2BC10, ULBP2, GPS2P1, CCDC187, H1-1,
TINAGL1, CNN2, PCSK9, TRIM6-TRIM34, CST6, COLGALT1, KRT33A, DUSP13B, EDAR, CALHM3, CPA5, H3C3, ARSI, CDH3, IFI27L2, RP11-159J3.1, VOPP1, FIBCD1, CDK4, AJUBA, F11R, CHST7, CARD11, MISP, H1-3,
RHOD, MRPL28, OLFML2A, UNG, PTK7, CLDN9, KREMEN2, RP11-810P12.1, TIMCCP1, PORCN, ILRUN, H2BC9, ZSWIM3, DUS2, DLK2, LBX1, RPS2P28, RP11-274J15.2, CGB7, S1PR5, H2BC27P, ZNF416, SPATA16, CDC20P1, CH17-296N19.1,
RPS2P39, RP11-1166P10.1, EXT2, JPH3, PPP1CA, AP003385.2, NXT1, TRAFD1, CYBA, GNA15, ARL4D, HAUS4, RP11-320N7.1, ZNF581, BAK1, ADAP1, RGS19, PGAP4, NUDCD3, WIPI2, FSTL3, PI4K2A, ICAM5, CRABP2, SDC4,
ZNF8-ERVK3-1, EXT1, PDLIM1, MEAK7, H2BC6, CAPN1, BID, KDM1A, H2BC12L, ZNF324B, EXTL3, MAP3K9, APCDD1L, THSD1, H2BP1, KPTN, EFNB1, CCDC8, PLEKHG3, PSMB8, FSCN1, GALNT14, WDR54, NTF4, RAE1,
RP11-336N8.2, WDR38, EPHA1, RAB35, NPM2, IFI35, CATSPERZ, HPS6, RUVBL2, ACD, GTF3C5, RP11-638O6.1, GPC1, CHMP1A, ST6GALNAC2, SLC10A3, DDB1, YKT6, WNT7A, H3C4, DHX8, KLK6, USH1G, MTRNR2L4, FADS3,
CAPG, DAGLB, TMEM185A, AGAP2, TRAF2, PITPNM1, MOGS, PLP2, RAB34, NOSIP, ADA, KRT19P1, HMGN2P6, B3GNT3, PSMB10, DPP3, NECTIN1, CH507-9B2.4, TBC1D2, MVK, RP11-544M22.13, CCM2, GLB1, EPHB2, MED27,
ACSF2, MCM2, MAN1B1, RTKN, TMEM102, CTC-435M10.3, HIC2, ASS1P4, SEMA4F, PIP4K2C, URGCP, PLCB3, AGPAT2, TMEM250, RNF121, TNK1, FAT2, CLIC3, HOMEZ, POLR2C, CILP2, L1CAM, IST1, UBTD1, OPRL1,
RP11-175I17.6, EXOSC5, ASPHD2, CH507-9B2.5, TOR4A, COTL1, ARHGEF18, ADORA2B, XXBAC-BPG246D15.9, SYNDIG1, CGB8, INKA1, FGD3, SH3BP1, SLC2A6, PLEKHG6, CDC34, HLA-H, LPAR5, P2RX5, HROB, H3C12, SKIC2, TMED1, GAPDHP67,
AK8, LHPP, ZDHHC7, RP11-101E3.5, UBE2SP2, PLIN3, CYP27B1, ARHGEF4, SLC41A3, HOMER3, UCK1, SMIM24, SIRT4, IRF3, MAD1L1, DOK4, MAP6D1, GJB3, OAS3, CKAP4, BSG, MTHFD1L, SFXN3, SUMF2, CLIC1,
EFTUD2, TTC7A, SNRPFP1, CD2BP2, FAM20C, ANKS6, FAHD2B, RYR1, MDFI, CTD-3138B18.4, ACOT4, MROH6, PKN3, ELF4, LRRC8E, UBE2L6, H2AC10P, JMJD7, KRT18P40, RP11-787D11.1, ZNF319, LY6E, CCHCR1, KRT18P19, TPST1,
GSTP1, LGALS3BP, KPLCE, PLXNA1, RETREG3, PDXK, FLII, TNFRSF12A, KLC3, ZNF485, RP11-109L13.5, SLC25A3, TSEN34, WDR5, NTF6B, UNC13D, ANXA8, ASS1, OSBPL10, SYK, TPD52L2, FXYD5, DBNL, TRIM21, PRR5L
